calcium-activated cation channel activity
Gallus gallus, Gene Ontology annotations

Enables the transmembrane transfer of an inorganic cation by a channel that opens when a calcium cation has been bound by the channel complex or one of its constituent parts.

Identifier: GO:0005227
Synonyms: calcium activated cation channel activity
Parent terms: is a monoatomic ion-gated channel activity; is a ligand-gated monoatomic cation channel activity
Child terms with annotated genes: calcium-activated potassium channel activity (9)
Aspect: molecular function
Evidence codes: IBA biological aspect of ancestor; IEA electronic annotation

Genes annotated directly (9):
- TRPM5 (transient receptor potential cation channel, subfamily M, member 5): enables, IBA; IEA
- TMEM63C (transmembrane protein 63C): enables, IEA; IBA
- ANO10 (anoctamin 10): enables, IBA; IEA
- TMEM63A (transmembrane protein 63A): enables, IEA; IBA
- ANO6 (anoctamin 6): enables, IBA; IEA
- TMEM63B (transmembrane protein 63B): enables, IEA; IBA
- CALHM1 (calcium homeostasis modulator 1): enables, IEA
- ANO1 (anoctamin 1): enables, IEA
- PKD2L1 (polycystin 2 like 1, transient receptor potential cation channel): enables, IEA

Further genes annotated to more specific terms (8):
- KCNMB2 (potassium calcium-activated channel subfamily M regulatory beta subunit 2)
- KCNN3 (potassium calcium-activated channel subfamily N member 3)
- KCNMB4 (potassium calcium-activated channel subfamily M regulatory beta subunit 4)
- KCNK18 (potassium two pore domain channel subfamily K member 18)
- KCNMB1 (potassium calcium-activated channel subfamily M regulatory beta subunit 1)
- KCNN1 (potassium calcium-activated channel subfamily N member 1)
- KCNN2 (potassium calcium-activated channel subfamily N member 2)
- KCNMA1 (potassium calcium-activated channel subfamily M alpha 1)
